Organism: Danio rerio
Source: Gene Ontology annotations
Aspect: molecular function
Evidence codes: IBA biological aspect of ancestor; IEA electronic annotation

Genes annotated directly (2):
- bpnt1 (bisphosphate nucleotidase 1): enables, IEA
- inpp1 (inositol polyphosphate-1-phosphatase): enables, IEA; IBA

GO term: inositol-1,4-bisphosphate 1-phosphatase activity
Catalysis of the reaction: 1D-myo-inositol 1,4-bisphosphate + H2O = 1D-myo-inositol 4-phosphate + phosphate.
Identifier: GO:0004441
Parent terms: is a inositol bisphosphate phosphatase activity
